Gene list: PMC9538974-JCB 202111137 TableS3.xlsx-AD16 EX527 Up Genes GO BP-Unnamed 105
Species: Homo sapiens
Database: Enrichr library Rummagene signatures
Study: PMC9538974
Set type: gene sets mined from supplementary tables of open-access papers
Resource: https://rummagene.com/

Labelled up (20):
CAPN2 CYTH3 FADS1 FZD7 GIT1 GSDME LPAR1 MAP1A NFIB NTN1 NTNG1 PTGER2 RAB12 RRAD STK4 SYNGAP1 TAB3 TLN1 TNK2 TUB
